Organism: Pseudomonas aeruginosa PAO1
Source: Gene Ontology annotations
Aspect: cellular component
Evidence codes: IBA biological aspect of ancestor; IEA electronic annotation

Genes annotated directly (4):
- gyrA (DNA gyrase subunit A): part of, IBA
- gyrB (DNA gyrase subunit B): part of, IBA
- parC (DNA topoisomerase IV subunit A): part of, IBA; IEA
- parE (DNA topoisomerase IV subunit B): part of, IBA

GO term: DNA topoisomerase type II (double strand cut, ATP-hydrolyzing) complex
Complex that possesses DNA topoisomerase II (double strand cut, ATP-hydrolyzing) activity.
Identifier: GO:0009330
Parent terms: is a catalytic complex
Child terms with annotated genes: DNA topoisomerase IV complex (2)
